GO term: cell surface
Species: Mus musculus
Database: Gene Ontology annotations
Description: The external part of the cell wall and/or plasma membrane.
Identifier: GO:0009986
Synonyms: cell associated; cell bound
Parent terms: is a cellular anatomical structure
Child terms with annotated genes: external side of plasma membrane (490); ventral surface of cell (1)
Aspect: cellular component
Evidence codes: EXP inferred from experiment; IBA biological aspect of ancestor; IDA direct assay; IEA electronic annotation; IMP mutant phenotype; ISO sequence orthology; ISS sequence or structural similarity; TAS traceable author statement

Genes annotated directly (352):
- Abca7: located in, IDA PMID:12917409; IDA PMID:20495215
- Abcc2: is active in, IDA PMID:32753644 | located in, IEA; ISO
- Ache: located in, IDA PMID:16434405; ISO
- Acvr2a: located in, IDA PMID:16648306
- Adam10: located in, IDA PMID:28032533; IDA PMID:28068307; ISS; ISO; 1 more
- Adam2: is active in, IDA PMID:16407499 | located in, IDA (part of sperm) PMID:21273369
- Adam3: is active in, IDA PMID:16407499 | located in, IDA PMID:15194697; IDA (part of sperm) PMID:21339297; IDA (part of sperm) PMID:22357757; IDA (part of sperm) PMID:24501175
- Adam32 (a disintegrin and metallopeptidase domain 32): is active in, IDA PMID:16407499
- Adam5 (a disintegrin and metallopeptidase domain 5): is active in, IDA PMID:16407499
- Adam6a: located in, IDA (part of sperm) PMID:21339297
- Adam7: is active in, IDA PMID:16407499
- Adam9: located in, IDA PMID:8647900; ISO
- Adamts15: located in, IDA PMID:24220035; IEA
- Adamts7: located in, IDA PMID:15192113
- Adamts9: located in, IDA PMID:24220035
- Adgra2: located in, IDA (part of blood vessel endothelial cell) PMID:21421844
- Adgre4: located in, IDA PMID:12023293
- Agrn: located in, IDA (part of cardiac muscle tissue of ventricle; part of cardiac muscle cell) PMID:19376779; IDA PMID:11018052
- Amelx: located in, IMP PMID:16674683
- Angptl3: located in, IDA PMID:23918928; IEA; ISO
- Antxr1 (anthrax toxin receptor 1): is active in, IBA | located in, IEA; ISO PMID:21129411
- Antxr2: is active in, IBA | located in, IDA PMID:23716698
- Anxa2 (annexin A2): located in, IDA PMID:17690254; IEA; ISO
- Apoa4: colocalizes with, IEA; ISO
- App: is active in, IDA PMID:30902970; IBA | located in, IDA PMID:16227578; IEA; ISO
- Arsb: located in, IDA PMID:19536613; IEA; ISO
- Art1: located in, IDA PMID:8704249; IDA PMID:9041192
- Atp1a2: is active in, IDA PMID:17804407
- Atp1a3: is active in, IDA PMID:17804407
- B4galt1: located in, IDA (part of sperm) PMID:9374408; IDA PMID:7641815; IDA (part of sperm) PMID:8089187; IDA PMID:8134355; 3 more
- Bace1: located in, IDA PMID:26467158; IEA; ISO
- Bcam: located in, IDA (part of epithelial cell) PMID:11507772; IEA
- Bgn: located in, IEA; ISS PMID:2212616
- Blvra: is active in, IDA PMID:22042868
- Bmpr1a: located in, IDA PMID:29415997; IEA
- Bmpr2: located in, IDA PMID:12117821
- Boc: located in, TAS PMID:15520228
- Bsn (bassoon): part of, IDA PMID:21940441
- Bsph1: located in, IDA PMID:22539676
- Bst2: is active in, IBA | located in, IDA PMID:21919738; IDA PMID:22284121; ISO
- Btn2a2: located in, IDA (part of dendritic cell) PMID:23589618; IDA (part of peritoneal macrophage) PMID:23589618; IDA (part of mature B cell) PMID:23589618
- Btnl1: located in, IDA (part of enterocyte; part of small intestine) PMID:21368163
- C3: located in, IDA PMID:25284781; ISS; IEA; ISO
- Ccr5: is active in, ISO | located in, IDA (part of T cell) PMID:23620790; ISO; IEA
- Ccr6: located in, IDA PMID:23620790; ISS; IEA; ISO
- Ccr7 (C-C motif chemokine receptor 7): located in, IDA PMID:23620790; IEA; ISO
- Cd151: located in, IEA; ISO PMID:17716972
- Cd200: is active in, IBA | located in, IDA (part of CNS neuron (sensu Vertebrata); part of B cell; part of follicular dendritic cell; part of endothelium; part of spleen) PMID:11099416; ISO; IEA
- Cd209a: located in, IDA (part of dendritic cell) PMID:16569675
- Cd22: located in, IDA (part of CNS neuron (sensu Vertebrata); part of dorsal striatum; part of CNS neuron (sensu Vertebrata); part of ventral striatum; part of CNS neuron (sensu Vertebrata)) PMID:15095367
- Cd24a: located in, IDA PMID:9324354; IEA; ISO
- Cd27: located in, IDA PMID:9833765
- Cd300e: is active in, IDA PMID:29358324
- Cd34: located in, IDA PMID:19833765; IDA PMID:9324354
- Cd36: is active in, IBA | located in, ISO; IEA; ISS PMID:10772654
- Cd38: located in, IDA (part of B cell) PMID:16493007; IDA PMID:9324354; ISO
- Cd4: located in, IDA PMID:8612131; ISO
- Cd40: located in, IDA PMID:20685650; ISO
- Cd44: located in, IDA PMID:17716972; IDA (part of T cell) PMID:25065622; IDA PMID:9324354; IDA PMID:1469058; 2 more
- Cd59a: located in, IDA PMID:11471050; ISO
- Cd59b: located in, IDA PMID:10946279; IDA PMID:11471050; ISO
- Cd5l: located in, IDA PMID:25284781; IEA; ISO PMID:25284781
- Cd63: located in, ISO; ISS; IEA
- Cd69: located in, IDA PMID:15184345
- Cd8a: located in, IDA PMID:14568922; ISO
- Cd8b1: located in, IDA PMID:14568922
- Cd9 (CD9 antigen): located in, IDA PMID:28032533; ISO; IEA
- Cd93: located in, IDA PMID:9324354
- Cd99: located in, IDA (part of endothelial cell) PMID:17344467; IDA (part of leukocyte) PMID:17344467; IDA (part of neutrophil) PMID:17344467
- Cd99l2: located in, IDA (part of endothelial cell) PMID:17344467; IDA (part of leukocyte) PMID:17344467; IDA (part of neutrophil) PMID:17344467
- Cdh1: located in, IDA (part of epithelial cell; part of urinary system) PMID:11511678
- Cdh17: located in, IDA (part of precursor B cell) PMID:15688343
- Cdh2: located in, IDA PMID:25232112; EXP PMID:9655503; IEA
- Cdon: located in, TAS PMID:15520228; ISO
- Ceacam1: is active in, IBA | located in, IDA PMID:19008452; ISO
- Ceacam2: is active in, IBA | located in, IDA PMID:8207827; IDA (part of spermatid) PMID:23070997; ISO
- Ceacam5 (CEA cell adhesion molecule 5): located in, ISS; IEA
- Cfh: located in, IDA PMID:28057640
- Chrd: is active in, IDA PMID:15381701
- Chrna1: located in, IDA PMID:21187406; IEA; ISO
- Clec12a: located in, ISO PMID:14739280
- Clec1b: located in, IDA PMID:28032533
- Clec2i: located in, IDA PMID:15963483; ISO
- Clec5a: located in, IDA PMID:19074552
- Clec9a: is active in, IBA | located in, IDA PMID:18408006; IEA; ISO
- Clstn1: is active in, IBA | located in, IDA PMID:24613359
- Clstn2: is active in, IBA | located in, IDA PMID:24613359
- Clstn3: is active in, IBA | located in, IDA PMID:24613359
- Cntn2: located in, IDA (part of commissural neuron) PMID:17086203; IDA (part of motor neuron; part of future spinal cord) PMID:8089271; IDA (part of motor neuron; part of spinal cord) PMID:8089271; IDA (part of CNS neuron (sensu Vertebrata); part of future hindbrain) PMID:8089271; 26 more
- Corin: located in, IDA PMID:17670789
- Cr1l: is active in, IDA PMID:20675597 | located in, ISO
- Crhr2: located in, IDA PMID:19246489
- Cripto: is active in, IBA | located in, IDA PMID:17991893; ISO
- Csf1r: located in, IDA PMID:8007983; IDA (part of cerebral cortex; part of neuron; existence overlaps response to ischemia; part of cerebral cortex; part of microglial cell) PMID:8922060
- Cspg5: located in, EXP PMID:15331613; IEA
- Cst8: is active in, IBA | located in, IDA (part of caput epididymis) PMID:7619504
- Cx3cl1: located in, IDA PMID:9177350; IEA; ISO
- Cx3cr1 (C-X3-C motif chemokine receptor 1): located in, IDA PMID:10187784; ISO; IEA
- Cxcr3: is active in, IEA; ISO | located in, IDA PMID:23620790
- Cxcr4: located in, IDA PMID:22265737; ISO; ISO PMID:23620790
- Dag1: is active in, IDA PMID:24753587
- Dcstamp: is active in, IBA | located in, IDA PMID:15452179; IEA; ISO
- Defb22: located in, IDA (part of sperm) PMID:18787081
- Dip2a: is active in, IBA | located in, ISS; ISO
- Ece1: located in, ISS PMID:8062389
- Egfr (epidermal growth factor receptor): located in, IDA PMID:23918928; ISO; IEA
- Emp2: located in, IDA PMID:16487956
- Eno1: located in, IDA PMID:17690254; ISO
- Enpp1: is active in, IDA PMID:23169635; IBA | located in, IDA PMID:8223581; ISO
- Epcam: located in, IDA PMID:17599412; ISO
- Epha2: located in, IDA PMID:27733379; IEA; ISO
- Ephb6: located in, IDA (part of thymocyte) PMID:15599401
- Erp29: located in, IDA (part of platelet) PMID:19995400; ISO; IEA
- Erp44: located in, IDA (part of platelet) PMID:19995400; ISO; IEA
- Fam89b: located in, EXP PMID:9525630; IEA
- Fap: located in, IDA PMID:15133496; IEA; ISO
- Fas: located in, IDA PMID:15632112; IDA PMID:7595210; ISO
- Fasl: located in, IDA (part of cardiac muscle cell; existence overlaps cellular response to hypoxia) PMID:20404348
- Fcer1g: located in, IDA PMID:15184345; IEA; ISO
- Fcgr3 (Fc receptor, IgG, low affinity III): located in, IDA PMID:17558411; ISO; IEA
- Fcgr4: located in, IDA PMID:17558411; ISO; IEA
- Fcmr: located in, IDA PMID:15632112
- Fgf10: is active in, ISO | located in, IEA; ISO
- Fgf22: located in, IDA PMID:12837279
- Fgfbp1: located in, IDA (part of keratinocyte) PMID:15806171
- Fgfr2: is active in, ISO | located in, ISO
- Flt3 (FMS-like tyrosine kinase 3): located in, IDA (part of precursor B cell) PMID:7630197; IDA (part of pro-B cell; part of bone marrow) PMID:9620281
- Flt3l: is active in, IBA | located in, IDA (part of T cell) PMID:7630197; IDA (part of mast cell) PMID:7630197
- Fshr: located in, IDA (part of osteoclast) PMID:16630814; ISO; IEA
- Fut4: located in, IDA (part of germ cell; part of primordial germ cell of gonad) PMID:15063176
- Fzd3: located in, EXP PMID:16495441; IEA
- Fzd6: located in, EXP PMID:16495441; IEA
- Gabrb3: is active in, IDA PMID:12183328; IDA PMID:24894704
- Gjd3: located in, IEA; ISO; ISS PMID:12154091
- Gp1ba: located in, IDA (part of platelet) PMID:28576878
- Gp6: located in, IDA PMID:28032533; IDA (part of platelet) PMID:28576878
- Gpihbp1 (GPI-anchored HDL-binding protein 1): located in, IDA PMID:12496272
- Gpr37: is active in, IMP PMID:25977097 | located in, IEA; ISO
- Gprc5b: located in, IDA (part of ventricular zone; part of neocortex; existence overlaps embryo development; part of brain ventricle; existence overlaps post-embryonic development) PMID:24089469
- Gprc6a: located in, IDA PMID:16199532
- Grem1: colocalizes with, IDA PMID:17077323 | located in, ISO
- Gria1: is active in, IDA PMID:23936366; IDA PMID:25918374 | located in, IDA PMID:17229826; IDA PMID:23395379; IDA PMID:29107521; ISO | part of, IMP PMID:17229826
- Grin1: located in, IDA PMID:17229826; ISO; IEA | part of, IMP PMID:17229826
- Grin2a: located in, IDA PMID:17229826; IDA (part of neuron; part of hippocampus) PMID:25709106; IDA (part of hippocampal neuron; part of synapse) PMID:26609151; ISO; 1 more | part of, IMP PMID:17229826
- Grin2b: located in, IDA PMID:17229826; IDA (part of pyramidal neuron; part of brain) PMID:21880917; IDA (part of hippocampal neuron; part of synapse) PMID:26609151; ISO; 1 more | part of, IMP PMID:17229826
- H13: located in, IDA PMID:16730383
- H1f1: located in, IDA (part of macrophage; part of liver) PMID:9664069
- H2-M2: located in, IDA PMID:15045471; ISO
- H2-Q9: located in, IDA PMID:10208972
- H2bc1: located in, IDA PMID:17690254
- Havcr1: is active in, IBA | located in, IDA PMID:18083575; ISO
- Havcr2: is active in, IBA | located in, IDA (part of T cell) PMID:25065622; ISS; ISO; IEA
- Heg1: located in, IDA PMID:19151727
- Hhip (Hedgehog-interacting protein): located in, IDA PMID:15576403
- Hjv (hemojuvelin BMP co-receptor): located in, IDA PMID:14749425
- Hmmr (hyaluronan mediated motility receptor (RHAMM)): located in, EXP PMID:1376732; EXP PMID:9556628; IEA
- Hspa2 (heat shock protein family A (Hsp70) member 2): located in, IDA PMID:9337084
- Hspa5: located in, IDA PMID:17991893; IEA; ISO
- Htr3b (5-hydroxytryptamine (serotonin) receptor 3B): located in, ISO | part of, IEA
- Hyal2: located in, IDA PMID:19366691; IEA; ISO
- Hyal4 (hyaluronoglucosaminidase 4): located in, IDA (part of spermatid) PMID:23086929
- Ifitm3: located in, IDA (part of blood cell; part of mouse) PMID:23639725; IDA (part of endothelial cell; part of mouse) PMID:23639725
- Ighm: located in, IDA PMID:25284781; IDA PMID:9707605; ISO
- Igsf5: is active in, IBA | located in, IDA PMID:12773569
- Il12a: located in, IDA PMID:20818394
- Il12b: located in, IDA PMID:20818394
- Il15ra: is active in, ISO | located in, ISS; IEA; ISO
- Il17rb: located in, IDA PMID:10815801
- Il17rc: located in, IDA PMID:20554964
- Il1r1: is active in, IBA | located in, IDA PMID:19833765; ISO; IEA
- Il1rapl1: is active in, IBA | located in, IDA PMID:21940441 | part of, IDA PMID:21940441
- Il1rapl2: is active in, IBA | located in, IEA
- Il2rb: located in, IDA PMID:20818394; ISS; IEA; ISO
- Il6ra: located in, IDA PMID:1312474
- Il9r: located in, IDA (part of memory B cell) PMID:30082831
- Intu: located in, ISS; IEA
- Irak1: is active in, ISO
- Islr2: is active in, IBA | located in, IDA PMID:19755105
- Itga1 (integrin alpha 1): is active in, IBA | located in, IDA (part of fibroblast) PMID:23023225; IEA; ISO
- Itga2: is active in, IBA | located in, IDA PMID:20818394; IDA (part of fibroblast) PMID:23023225; IDA PMID:28032533; ISO; 1 more
- Itga2b (integrin alpha 2b): is active in, IBA | located in, IDA PMID:14751927; ISO; IEA
- Itga4: is active in, IBA | located in, TAS PMID:20299672; ISO; IEA
- Itga5: is active in, IBA | located in, IDA (part of fibroblast) PMID:23023225; IDA (part of 2-cell stage embryo) PMID:8306881; ISS; IEA; 1 more
- Itga6: is active in, IBA | located in, IDA (part of 2-cell stage embryo) PMID:8306881; IDA PMID:1833411; IEA; ISO
- Itgam: is active in, IBA | located in, IDA PMID:9324354; ISO
- Itgav: is active in, IBA | located in, ISS; IEA; ISO
- Itgb1: is active in, IBA | located in, IDA (part of fibroblast) PMID:23023225; IDA (part of 2-cell stage embryo) PMID:8306881; ISO; IEA; 1 more
- Itgb2: is active in, IBA | located in, IDA (part of neutrophil) PMID:17023661; ISO; IEA; ISO PMID:23620790
- Itgb3: is active in, IBA | located in, IDA (part of T-helper 2 cell) PMID:21670307; IDA (part of platelet) PMID:28576878; ISO; IEA
- Itgb4: is active in, IBA | located in, IDA PMID:16436605; ISO
- Itgb6 (integrin beta 6): is active in, IDA PMID:16710477; IBA
- Jam2: is active in, IBA | located in, IDA PMID:12239159; IEA; ISO
- Jam3: located in, ISO (part of platelet) PMID:12208882
- Kcna1: located in, IDA PMID:23836929; ISO
- Kcnh5: located in, IEA; ISO PMID:22855790
- Kcnj1: is active in, IEA
- Kcnq2 (potassium voltage-gated channel, subfamily Q, member 2): located in, IDA PMID:12223552
- Kcnq3: is active in, IDA PMID:14762142 | located in, IDA PMID:12223552; ISO
- Kdr: located in, IDA PMID:22265737
- Kiss1r: located in, IDA PMID:12359743
- Kit (Kit proto-oncogene receptor tyrosine kinase): located in, IDA PMID:9216738; IDA PMID:9324354
- Klra4: is active in, IBA | located in, IDA PMID:9647200
- Klra8: is active in, IBA | located in, IDA PMID:9647200
- Klrb1c: is active in, IBA | located in, IDA PMID:20818394
- Klrb1f: is active in, IBA | located in, IDA PMID:15963483
- Klrk1: located in, IDA (part of T cell) PMID:11567106; IDA PMID:15294961; IDA PMID:12426565; ISO; 1 more
- Krt10: located in, EXP PMID:19627498; IEA; ISO
- L1cam: located in, IDA PMID:12514225; ISO; IEA
- Lamp1: is active in, IDA PMID:16760431 | located in, IDA PMID:16674683
- Layn: located in, ISS
- Lbp: located in, IDA PMID:12932360; IEA; ISO
- Ldlr (low density lipoprotein receptor): located in, IDA (part of adrenal cortex) PMID:22848640; IDA PMID:26965651; ISS; IEA; 1 more
- Lgals3: located in, ISO | part of, IDA PMID:23576987
- Lilrb4a: located in, IDA PMID:10982834; IDA PMID:11323698; IDA PMID:8855262; IDA PMID:8977169
- Lilrb4b: located in, IDA PMID:10630292; IDA PMID:10982834; IDA PMID:11046024
- Lipg: located in, IEA; ISO PMID:23918928
- Lpar1: located in, EXP PMID:8922387; ISS; IEA; ISO
- Lpl: located in, IDA PMID:20620994
- Lrfn1: located in, IDA PMID:16828986
- Lrfn2: is active in, IBA | located in, IDA PMID:16828986
- Lrfn3: is active in, IBA | located in, IDA PMID:16828986
- Lrfn4: is active in, IBA | located in, IDA PMID:16828986
- Lrfn5: is active in, IBA | located in, IDA PMID:16828986
- Lrp4: located in, ISS (part of neuron); ISO; IEA
- Lrp8 (low density lipoprotein receptor-related protein 8, apolipoprotein e receptor): located in, IDA PMID:16227578
- Ly6c1: located in, IDA PMID:23100531
- Ly6c2 (lymphocyte antigen 6 family memberC2): located in, IDA PMID:23100531
- Ly6d: is active in, IBA | located in, IDA PMID:19833765; IEA
- Ly6k: located in, IDA (part of plasma cell) PMID:18372042; IDA (part of male germ cell) PMID:20920470
- Ly9: located in, IDA PMID:1506686
- Mcemp1: is active in, IDA PMID:37041174
- Mdga1 (MAM domain containing glycosylphosphatidylinositol anchor 1): is active in, IDA PMID:23358245
- Mrc1: located in, IDA PMID:1421407
- Mrc2 (mannose receptor, C type 2): located in, ISO PMID:10636902
- Muc1: located in, IDA (part of mammary gland epithelium) PMID:1569123
- Mxra8: is active in, IBA | located in, IDA (part of astrocyte end-foot) PMID:14603461
- Ncr1: located in, IDA PMID:20818394
- Neo1: is active in, IBA | located in, IDA PMID:26651291
- Nfam1: located in, IDA PMID:15143214
- Ngfr (nerve growth factor receptor (TNFR superfamily, member 16)): is active in, IBA | located in, IDA PMID:10021336
- Nlgn1: located in, IDA PMID:23791195; IDA PMID:26440732; ISS; ISO
- Nlgn2: is active in, IDA PMID:23358245 | located in, IDA (part of neuron; part of hippocampus) PMID:29107521; ISS; ISO; IEA
- Nlgn3: is active in, IBA | located in, ISS; ISO
- Notch1: is active in, IBA | located in, IDA PMID:15574878
- Nrros: is active in, IBA | located in, IDA PMID:29909984; IEA; ISO
- Nrxn1 (neurexin I): located in, IDA PMID:21424692; IDA PMID:19098102; ISO; ISS
- Ntrk1: located in, IDA PMID:24760869; ISO; IEA; ISO PMID:19029245
- Oca2: is active in, IDA PMID:22718909
- Ocln: located in, ISO PMID:12507281
- Oscar: located in, IDA (part of osteoclast) PMID:11805147; IDA PMID:15184345
- Pdgfra: located in, IDA PMID:22265737
- Pdgfrb: located in, IDA PMID:24029230; ISO
- Pdia3: is active in, IBA | located in, IDA (part of platelet) PMID:19995400; ISO; IEA
- Pdia4: is active in, IBA | located in, IDA PMID:19995400; ISO
- Pebp1: located in, IDA (part of sperm) PMID:16183867; ISO
- Phb1: located in, IDA (part of spleen; part of CD8-positive, alpha-beta T cell; part of spleen; part of CD4-positive, alpha-beta T cell) PMID:22417827; ISS; IEA; ISO
- Phb2: located in, IDA (part of spleen; part of CD8-positive, alpha-beta T cell; part of spleen; part of CD4-positive, alpha-beta T cell) PMID:22417827; ISS; IEA; ISO
- Pkd1: located in, IDA PMID:24939912
- Pkd1l3: colocalizes with, IDA PMID:16891422
- Pkd2l1: colocalizes with, IDA PMID:16891422
- Pla2g5: located in, IDA PMID:8943302
- Plau: is active in, ISO | located in, IEA; ISO
- Plg: located in, IDA PMID:17690254; ISO
- Pmp22: located in, IDA PMID:16436605
- Ppfia2: located in, ISS; IEA
- Prnp: located in, IDA PMID:16254249; IEA; ISO
- Prom1: located in, IDA PMID:15316084; ISO
- Prom2: located in, IDA (part of apical plasma membrane; part of epithelial cell; part of basolateral plasma membrane; part of epithelial cell) PMID:17109118; ISO
- Psg16: located in, IDA PMID:8618851
- Ptprc: located in, IDA (part of thymocyte) PMID:15599401; ISO; IEA
- Pvr: located in, IDA PMID:27733379; ISO
- Ramp2: is active in, IBA | located in, ISS; ISO
- Rer1: located in, IDA PMID:21187406
- Rgma: located in, IDA PMID:14749425
- Ros1: located in, IDA PMID:7970722
- Rs1: is active in, IDA PMID:17804407
- Rspo2: located in, IDA PMID:18256198
- Rtn4r: located in, IDA PMID:22325200; ISO; IEA
- S100a10: located in, IDA PMID:17690254
- Sarm1: is active in, IDA PMID:17804407
- Scara5: located in, IDA PMID:19154717
- Scarb1: is active in, IBA | located in, IDA (part of bone marrow macrophage) PMID:21481393; ISO
- Scn5a: located in, IDA PMID:17884088; IEA; ISO
- Sdc1: is active in, IBA | located in, IDA PMID:15381701; IEA; ISO
- Sdc4 (syndecan 4): is active in, IBA | located in, IDA PMID:15381701; ISO; IEA
- Sell: located in, IDA PMID:23620790; ISO
- Septin2: located in, IDA (part of Bergmann glial cell) PMID:14723703
- Serpinb5: is active in, IDA PMID:19527266
- Shh: located in, IDA PMID:15576403
- Siglech: located in, IDA (part of plasmacytoid dendritic cell) PMID:16397130; ISO
- Slamf1: located in, IDA PMID:22960654; IEA
- Slamf9: located in, IDA (part of spleen) PMID:31346085; IDA (part of lymph node) PMID:31346085; ISO (part of macrophage) PMID:31880316; ISO (part of dendritic cell) PMID:31880316; 1 more
- Slc11a2: located in, IDA PMID:17097837; ISO
- Slc1a1: is active in, IDA PMID:15009636; IDA PMID:20357106 | located in, ISO
- Slc1a3: located in, IDA (part of Bergmann glial cell) PMID:14723703
- Slc32a1: located in, IDA PMID:29107521
- Slc46a2: located in, IDA PMID:10706709
- Slc6a3: located in, IDA PMID:21399631; IEA; ISO
- Slitrk3: located in, IDA (part of neuron; part of hippocampus) PMID:29107521
- Slitrk6: located in, IEA; ISO PMID:23543054
- Smim1: is active in, IBA | located in, ISS; IEA; ISO
- Spag11a (sperm associated antigen 11A): located in, IDA (part of sperm; part of caput epididymis; part of corpus epididymis) PMID:22535201
- Strc: is active in, IBA | located in, IEA
- Stx2: located in, IDA (part of metanephros) PMID:11702001
- Stx4a: located in, IDA PMID:21151919; IEA; ISO
- Sucnr1 (succinate receptor 1): located in, TAS PMID:27481132
- Sulf1: is active in, IBA | located in, EXP PMID:12368295; IEA; ISS; ISO
- Sulf2: is active in, IBA | located in, EXP PMID:12368295; IEA; ISS; ISO
- Synj2bp: located in, IDA PMID:16648306
- Tcra: located in, IDA PMID:8612131
- Tfrc (transferrin receptor): located in, IDA PMID:17716972; IDA PMID:23416069; ISO; IEA; 1 more
- Tgfbr3: located in, IDA PMID:11546783
- Thsd1: located in, IDA PMID:16455951
- Tigit: is active in, IBA | located in, ISO; ISS PMID:19011627
- Timd2: is active in, IBA | located in, IDA PMID:21886823
- Timp2: located in, IDA PMID:15901773; ISO
- Tirap: is active in, ISO
- Tjp1: located in, ISO PMID:12507281
- Tmigd1: is active in, IDA PMID:26342724
- Tmprss11f: located in, IEA; ISO PMID:28338078
- Tmx3: is active in, IBA | located in, IDA (part of platelet) PMID:19995400; ISO; IEA
- Tnfrsf11a: located in, IDA (part of osteoclast) PMID:21844205; IEA
- Tnfrsf12a: located in, IDA PMID:12821115
- Tnfrsf1a: is active in, IDA PMID:17884256; ISO | located in, IDA PMID:21410936; ISO
- Tnfsf18 (tumor necrosis factor (ligand) superfamily, member 18): is active in, IBA | located in, IDA PMID:14521928
- Tnn: located in, IDA PMID:12812753
- Tnr: located in, IDA PMID:12056833
- Trem1: is active in, IBA; ISO
- Treml1 (triggering receptor expressed on myeloid cells-like 1): located in, IDA PMID:15100151; ISO
- Trpv2: located in, IDA PMID:20357111
- Tspan14: located in, IDA PMID:23035126
- Tspan15: located in, IDA PMID:23035126
- Tspan32: located in, IDA (part of platelet) PMID:16720835
- Tspan33: located in, IDA PMID:23035126
- Tspan8: located in, IDA PMID:27733379
- Tspear: located in, IDA PMID:22678063; IEA
- Tyrobp: is active in, IBA; ISO | located in, IDA PMID:9647200; ISS; IEA; ISO
- Umod: is active in, IBA | located in, IEA
- Unc5d: located in, IDA (part of multipolar neuron) PMID:18547816
- Vamp1 (vesicle-associated membrane protein 1): located in, IDA PMID:21151919
- Vamp3: located in, IDA PMID:21151919
- Vamp7: located in, IDA PMID:21151919
- Vamp8: located in, IDA PMID:21151919
- Wnt1: located in, IDA PMID:8710372
- Wnt3a: located in, IDA PMID:8167409
- Wnt4: located in, IDA PMID:8167409
- Wnt5a: located in, IDA PMID:8167409
- Wnt5b: located in, IDA PMID:8167409
- Wnt6: located in, IDA PMID:8167409
- Wnt7a: located in, IDA PMID:8167409
- Wnt7b: located in, IDA PMID:8167409
- Zzef1: located in, IDA (part of neuron; part of hippocampus) PMID:25709106

Genes annotated directly: located in, ISO (180):
Aamp, Abcb1a, Abcb1b, Acvr1c, Adam15, Adam8, Adcyap1r1, Adgrg6, Adgrv1, Adora2b, Akp3, Alpi, Alppl2, Amot, Apoa1, Apoe, Arpc2, Asic1, Atp5pf, B2m, Bcan, C1qbp, C5ar1, Cacna1c, Cacna1d,
Cav1, Cav2, Ccn5, Cd1d1, Cd200r1, Cd200r1l, Cd200r2, Cd200r4, Cd274, Cd33, Cd47, Cd5, Cd53, Cd55b, Cd80, Cd86, Chrna7, Ciita, Ckap4, Clec2d, Clec2e, Clec2f, Clec2g, Clec2h, Cp,
Cr2, Ctsb, Ctss, Dpp6, Drd1, Dscaml1, Duox2, Entpd1, Entpd2, Epor, Fcrl1, Fcrl5, Fga, Fgfr3, Fgg, Fn1, Gabrg2, Ghr, Got2, Gp5, Gria2, Grm7, H2-Ab1, H2-D1, H2-DMa,
H2-Eb1, H2-Eb2, H2-K1, H2-L, H2-M10.1, H2-M10.2, H2-M10.4, H2-M3, H2-Q1, H2-Q10, H2-Q2, H2-Q4, H2-Q6, H2-Q7, H2-Q8, H2-T23, Hnrnpm, Hrg, Hsp90ab1, Htr2c, Icam1, Ide, Il15, Il1a, Kcna4,
Kcnc4, Kcne2, Kcnh1, Kcnh2, Kcnj6, Kcnk2, Kcnn2, Lgals1, Lilra5, Lipc, Lmo7, Lnpep, Lrp6, Lrrc15, Mas1, Mbp, Mill1, Mill2, Mmp25, Mmp7, Mog, Myo18a, Ncam1, Neu1, Nptn,
Nt5e, Ntm, Ntrk2, Ntsr2, Nucleolin, P2rx2, P2rx4, Pam, Pecam1, Picalm, Pirb, Plvap, Ptger3, Ptn, Ptprj, Ptprk, Raet1a, Raet1b, Raet1c, Raet1d, Raet1e, Robo1, Ror1, Ror2, Rps6kb1,
Rtn2, Sema6c, Sema6d, Sirpa, Slc12a1, Slc24a1, Slc26a9, Slc34a1, Slc4a1, Slc4a4, Slco3a1, Slit2, Sptb, Tek, Tex101, Tgfb2, Tgfb3, Tjp2, Tjp3, Tlr2, Tlr3, Tmem8b, Tmprss11d, Tnfrsf4, Tpo,
Trhr, Ulbp1, Vcam1, Vcan, Vldlr

Genes annotated directly: located in, IEA; ISO (86):
Cd226 Hbegf Bmp10 Fgb Serpinf2 Anxa1 Duox1 Areg Plaur Bmp2 Folh1 Fzd1 Rala Fzd4 Lman2 Slc1a2 Tyro3 Vamp5 Fzd10 Furin Usp14 Fcer1a Cd46 Kcna5 Ms4a1
Ndp Plxnb3 Anxa4 Ccr10 Clu Tnf Sfrp4 Rc3h2 Nectin2 Ajap1 Krt4 Epo Mif Acvr1b Cdh5 Trf Cd55 Kcne1 Dsg2 Vasn Adtrp Sfrp1 Tfpi F2r Ccr9
Meltf Folr2 Ltf Slc3a2 Hmgb1 Cspg4 Ptprt Elane Fzd5 Clic4 Sparc Iqgap2 Ada Cftr Ca4 Cd28 Tgfa Vamp4 Prlr Eppin Pdgfc Apmap Trpc4 Pla2r1 Plat
Fzd9 Cxcr2 Cd200r3 Axl Slc7a11 Sort1 Upk1a Dmd Thbd Tmem102 Sorl1

Genes annotated directly: located in, ISO; IEA (55):
Scnn1b, Kcnc1, Slc9a1, Nrp1, Fcgr2b, Slc6a2, Spn, Msn, Kcnb1, Adam28, Hcn1, Ghrhr, Ephb2, Atp5po, Cacng2, Adam17, Tgfbr2, Cav3, Cd163, Casr, Trpv4, Ntsr1, Atp5f1a, Tlr4, Eno2,
Il27, Entpd6, Slc2a4, Col23a1, Cd6, Cryab, F3, Abca1, Aqp11, Lrrc8a, Lrp2, Scnn1g, Cd14, Nid2, Grin3a, Hspa8, Hsp90aa1, Pla2g1b, Psen1, Cacng4, Acvrl1, Atp5f1b, Epha4, Tacr1, Cd2,
Adgrf5, Il2ra, Kcnj3, Apoh, Ctsz

Genes annotated directly: is active in, IBA (58):
Otoa, Sigirr, Trem3, Gpc2, Cfc1, Klra2, Egfl7, Itga11, Gm30083, Gpc3, Egfl8, Klra6, Dcc, Klrb1a, Itga9, Gpc1, Timd5, Nradd, Il18r1, Ceacam10, Notch3, Gpc5, Klri1, Klra5, Klrd1,
Il1r2, Lag3, Klrb1, Oit3, Klra7, Gp2, Itgbl1, Treml4, Antxrl, Psg22, Cuzd1, Klra1, Gpc4, Klri2, Itgad, Sdc2, Tnfrsf22, Mslnl, Klra3, Il18rap, Itga10, Il1rap, Gpc6, Sdc3, Timd6,
Klrb1b, Umodl1, Tectb, Ceacam20, Zpld1, Wif1, Cd200l1, Il1rl2

Genes annotated directly: is active in, IBA | located in, ISO (9):
- Eng (endoglin)
- Il1rl1 (interleukin 1 receptor-like 1)
- Itga7 (integrin alpha 7)
- Itgb2l (integrin beta 2-like)
- Itgb5 (integrin beta 5)
- Msln (mesothelin)
- Ramp1 (receptor (calcitonin) activity modifying protein 1)
- Slc6a1 (solute carrier family 6 (neurotransmitter transporter, GABA), member 1)
- Tnfrsf10b (tumor necrosis factor receptor superfamily, member 10b)

Genes annotated directly: is active in, IEA; ISO (6):
- Il23r (interleukin 23 receptor)
- Myd88 (myeloid differentiation primary response gene 88)
- Irak4 (interleukin-1 receptor-associated kinase 4)
- Efnb1 (ephrin B1)
- Myh9 (myosin, heavy polypeptide 9, non-muscle)
- Myh10 (myosin, heavy polypeptide 10, non-muscle)

Genes annotated directly: located in, ISS; ISO (12):
Adra2b, Aimp1, Ank3, Atp5if1, Cntnap2, Hpn, Nlgn4l, Nod2, Notch4, Pdgfb, Robo2, Scube1

Genes annotated directly: is active in, IBA | located in, IEA; ISO (13):
Pcsk6 Itgax Fam234a Itgb8 Treml2 Clec7a Itgb7 Rtp2 Ramp3 Itga8 Rtp1 Gldn Cd74

Genes annotated directly: located in, ISS; IEA; ISO (51):
Ackr3 C2 Lpar2 Pxdn C1qc Il2rg Lamp3 Cd40lg C1s1 C4b Hcst Vegfa Fcna Scube3 C1s2 Gzmk Dcbld2 Masp1 Tgfbr1 C1rb Unc5c Srpx2 Masp2 Abcb11 Aoc3
Cfb Capn5 Ghsr Mbl2 C1ra Tns1 Hnrnpu Lrrc32 Pcsk9 Ace2 Lyzl6 Notch2 Hilpda Anxa9 Fcnb Lrpap1 Igf2r Thbs1 C1qa C4a Mpl Adipoq Pdgfa Calr C1qb
Cyp2w1

Genes annotated directly: located in, ISS; ISO; IEA (8):
Rtn4rl2, Dpp4, Rtn4rl1, Tgfb1, Ager, Hspd1, Thy1, Tnfsf4

Genes annotated directly: located in, IEA (7):
- Calr4 (calreticulin 4)
- Enpp3 (ectonucleotide pyrophosphatase/phosphodiesterase 3)
- Fcgr1 (Fc receptor, IgG, high affinity I)
- Fermt2 (fermitin family member 2)
- Ly6g6e (lymphocyte antigen 6 family member G6E)
- Scube2 (signal peptide, CUB domain, EGF-like 2)
- Tln1 (talin 1)

Genes annotated directly: is active in, IBA | located in, ISO; IEA (5):
Ambp Itga3 Itgae Itgal Klre1

Shown not to apply (1):
- Slc11a1 (solute carrier family 11 (proton-coupled divalent metal ion transporters), member 1): located in, IDA PMID:17097837

Further genes annotated to more specific terms (265):
6030468B19Rik, Abcc4, Abcg1, Abcg2, Ace, Ackr2, Ackr4, Adam1a, Adam1b, Adam20, Adam21, Adam24, Adam25, Adam26a, Adam26b, Adam29, Adam30, Adam34l, Adam39, Adam4, Adam6b, Adgra3, Adgre1, Adgre5, Agap2,
Alcam, Ano1, Anpep, Anxa5, Aqp4, Arsa, Art2b, Asgr1, Asgr2, Astn1, Atp1b2, Atp6ap2, Azgp1, Btla, Btn1a1, Btnl10, Btnl12, Btnl2, Btnl4, Btnl6, Btnl9, Capn2, Ccl19, Ccl21b, Ccr1,
Ccr1l1, Ccr2, Ccr3, Ccr4, Ccr8, Ccrl2, Cd19, Cd207, Cd209b, Cd209c, Cd209d, Cd209e, Cd209g, Cd244a, Cd248, Cd276, Cd3d, Cd3e, Cd3g, Cd48, Cd79a, Cd79b, Cd83, Cd84, Cdh13,
Ceacam15, Ceacam23, Ceacam3, Chrna4, Chrnb2, Clec10a, Clec12b, Clec14a, Clec4a2, Clec4b2, Clec4d, Clec4e, Clec4f, Clec4g, Clec4n, Clptm1, Cntfr, Crlf1, Crlf2, Csf2rb, Csf2rb2, Csf3r, Ctla4, Ctsk, Ctsl,
Cxcl10, Cxcl12, Cxcl9, Cxcr1, Cxcr5, Cxcr6, Dlk1, Dnai2, Efna5, Enox2, Enpep, Epha5, Ermap, F2, Fcer2a, Fcgrt, Fcrl6, Fcrla, Fcrlb, Fgf8, Flot1, Folr1, Gfra1, Gfra2, Gfra3,
Gfra4, Gfral, Glra1, Glrb, Gsr, Gucy2g, Gypa, H2-Aa, H2-M1, H2-M11, H2-M9, H2-T24, H2-T3, H2-T5, H60b, H60c, Hepacam, Hfe, Hyal5, Icos, Icosl, Ifng, Ighd, Ighg1, Iglc1,
Igsf21, Il11ra1, Il11ra2, Il12rb1, Il12rb2, Il13, Il13ra1, Il13ra2, Il17a, Il21r, Il31ra, Il4, Il4ra, Il5ra, Il6, Il6st, Il7r, Insr, Kcnj5, Kcnma1, Klrc1, Klrc2, Klrc3, Krt18, Lct,
Lepr, Lifr, Lrp1, Lrrc24, Ly6a, Ly6g, Ly6g5b, Ly6g5c, Ly6g6c, Ly6g6d, Ly75, Map3k5, Mcam, Mfge8, Mr1, Ms4a2, Muc16, Muc17, Musk, Neu3, Nrg1, Osmr, P2rx1, P2rx7, P2ry12,
P4hb, Pdcd1, Pdcd1lg2, Pdpn, Plet1, Plppr4, Prnd, Prss8, Rnpep, Robo4, Rorc, Rtbdn, S1pr1, Scart2, Scnn1a, Sele, Selp, Sema7a, Serpina5, Siglece, Skint1, Skint10, Skint11, Skint2, Skint3,
Skint4, Skint5, Skint6, Skint7, Skint8, Skint9, Slamf6, Slamf7, Slamf8, Slc38a1, Slc4a3, Slc7a5, Spa17, Spam1, St14, Stab2, Tas2r118, Tcn2, Tfr2, Tlr8, Tmc1, Tmem123, Tnfrsf13b, Tnfrsf13c, Tnfrsf14,
Tnfrsf18, Tnfrsf23, Tnfrsf9, Tnfsf13, Trdc, Trgv3, Trgv5, Trpm8, Trpv1, Vpreb1a, Vsir, Vstm5, Vtcn1, Vwf, Xcr1
